Disease: Bartter disease type 5
Species: Rattus norvegicus
Database: Alliance of Genome Resources disease annotations
Description: A Bartter disease that has material basis in mutation in the MAGED2 gene on chromosome Xp11.
Identifier: DOID:0110147
Synonyms: BARTS5; Bartter syndrome, type 5, antenatal, transient; MAGED2-RELATED CONDITION; transient antenatal Bartter syndrome-5
Parent terms: is a Bartter disease
Evidence codes: IEA electronic annotation

Associated genes (1):
- Maged2 (MAGE family member D2): implicated via orthology, IEA based on MAGED2 (Hsa)
